Transcription factor: TIGD3 (tigger transposable element derived 3)
Species: Homo sapiens
Database: ChEA3 tissue library, circulatory
Content: genes co-expressed with the factor in samples of this tissue

Co-expressed genes (300):
CCNO, ADRM1, RHEBL1, HSD17B10, MAD2L2, TRAIP, NELFCD, ROPN1L, RRP9, RRP1, PFN1, PKMYT1, GALR2, LSR, BOP1, CTNNBL1, TOMM40, KCTD14, CSPG5, ZNF593, ENO1, NOC2L, BCL2L12, CAMSAP3, ATAD3A,
SUV39H1, DUSP9, NCAPH2, ARHGEF16, GPR3, DDX27, CHMP1A, C19orf48P, TERT, S100A2, C1QL4, MANEAL, NSUN5, BRSK2, LRRN4, OTX1, MYBL2, RECQL4, NEUROG2, NOP2, PDZK1IP1, KREMEN2, MT1JP, FAHD2B, CDT1,
EMC9, ADGRB1, TMEM52, MNX1, SPINT2, HENMT1, ITPKA, KIF2C, E2F1, GSS, UBE2S, CATSPERZ, GAD1, SNRPB, FBXO2, MATN4, H2AB3, PHF21B, GPRIN1, LAS1L, DLL3, FAM209A, CD70, UGT2B7, MAPK8IP2,
PDZD4, C1QL1, ADISSP, PRSS22, ASPNAT, TP73, ZBED10P, KRT8, RPL8, CLPTM1L, GALNT14, HSPBP1, COPS3, ACTR5, STRA13, CYC1, PDRG1, HUS1B, CLPSL2, VSTM1, AP1M2, MT1E, LARGE2, UBE2C, SMYD5,
CCNE1, USP43, GJB3, MT2A, FBXL16, KIAA0319, RTN4R, CDCA5, ADM5, ACD, PQBP1, DNTTIP1, RBFA, BRMS1, CDRT15P10, DKC1, CRYBG2, AC007325.4, CORT, EIF6, NOTUM, NCOR1P1, FAM81A, NMU, RHOV,
RASGEF1C, NBEAP3, NOP56, HMSD, GPATCH3, TK1, HRAS, TMEM191B, ZIC2, INSM2, HES6, WFDC2, TINAG, NUDC, CITED4, CNFN, RP4-800M22.1, SSRP1, LRTM2, ITPA, KISS1R, ENTR1, ATXN7L2, KIRREL2, KHDC1L,
CFAP73, MRGBP, IDH3B, UBE2FP1, DDX19B, IRX2-DT, PKP3, MCIDAS, H2AB2, HOXC13, PLP2, C19orf33, PAX2, MRPL37, HESX1, CLDN9, LY6K, CDC42BPG, RALY, AIFM1, TRMT61A, RP11-501C14.7, MRM3, APOBEC3B, LBX1,
CAPSL, F12, WRAP53, RAP1GAP, CATSPERQ, RAB19, RIPPLY2, BEGAIN, EBNA1BP2, PIMREG, KRT32, RARRES2P6, GPKOW, NUDT1, UTP4, IL22RA1, WDR5, AURKAIP1, PROC, RPS6KA1, SPDEF, CYP4F29P, DRC10, FAM156B, FAM241B,
PAFAH1B3, PAQR4, NDUFS3, ATAD3B, RP11-392E22.9, AHCY, GRB7, TIMM17B, UCN2, SFN, LHX1, SYNGR3, TTC9B, RBM11, GPRC5D, H2AX, MTG2, UQCRC1, CIB2, HMCES, MRPS15, PRR22, PDF, MRTO4, KRT18,
OR2B6, ZNF408, KCNK7, GRK6, BRD9, POC1A, NOC4L, NSFL1C, ERI3, DBNDD2, PUF60, HOXD11, SEPTIN14P12, RP1-34B20.4, TRIML1, MAP7, PRPF6, TRIP13, EXOSC5, PPFIA3, RFC2, NSUN2, CA10, KLHDC4, MECR,
GRIN2C, CDK5RAP1, PES1, NETO1, DDX28, PEMT, TOP1MT, DEF8, KRT16, DHDH, POLD2, ATP5MC1P4, AATF, AKR7A3, FOXRED1, TRIM7, NRG2, CDC20, PRR5-ARHGAP8, SMKR1, CCT5, RP13-685P2.7, WDR62, DPH2, ALYREF,
ZBED2, METTL1, CFAP144, DFFBP1, TUBB8B, CNPPD1, RIMS3, E2F2, TUBA1C, PPIH, PSMC3, SLC48A1, MRPL12, MCM7, AUNIP, SAC3D1, MND1, S100A6, SERPINA6, COL26A1, CHD5, DMKN, GREP1, DKKL1, SLC25A10
